Organism: Rattus norvegicus
Source: Rat Genome Database disease ontology annotations
Evidence codes: ISO sequence orthology

Genes annotated directly (59):
- Pak3 (p21 (RAC1) activated kinase 3): ISO from ClinVar PMID:25741868
- Wnk3 (WNK lysine deficient protein kinase 3): ISO from ClinVar PMID:25741868
- Col2a1 (collagen type II alpha 1 chain): ISO from ClinVar PMID:20179744
- Ppp2r1a (protein phosphatase 2 scaffold subunit A alpha): ISO from ClinVar PMID:25741868
- Actl6a (actin-like 6A): ISO from ClinVar PMID:25741868
- Polg (DNA polymerase gamma, catalytic subunit): ISO from ClinVar PMID:11555352
- F11 (coagulation factor XI): ISO from ClinVar PMID:15026311
- Scn2a (sodium voltage-gated channel alpha subunit 2): ISO from ClinVar PMID:25741868
- Mybpc1 (myosin binding protein C1): ISO from ClinVar PMID:25741868
- Colq (collagen like tail subunit of asymmetric acetylcholinesterase): ISO from ClinVar PMID:25741868
- Foxg1 (forkhead box G1): ISO from ClinVar PMID:28492532
- Tomm70 (translocase of outer mitochondrial membrane 70): ISO from ClinVar PMID:25741868
- mt-Nd5 (NADH dehydrogenase 5, mitochondrial): ISO from ClinVar PMID:18977334
- Lama2 (laminin subunit alpha 2): ISO from ClinVar PMID:25741868
- Chd4 (chromodomain helicase DNA binding protein 4): ISO from ClinVar PMID:25741868
- Ptpru (protein tyrosine phosphatase, receptor type, U): ISO from ClinVar PMID:25741868
- Smc1a (structural maintenance of chromosomes 1A): ISO from ClinVar PMID:25125236
- Agtpbp1 (ATP/GTP binding carboxypeptidase 1): ISO from ClinVar PMID:25741868
- Tlk2 (tousled-like kinase 2): ISO from ClinVar PMID:25741868
- Rac1 (Rac family small GTPase 1): ISO from ClinVar PMID:25741868
- Cacna1e (calcium voltage-gated channel subunit alpha1 E): ISO from ClinVar PMID:17660294
- Erf (Ets2 repressor factor): ISO from ClinVar PMID:25741868
- Magel2 (MAGE family member L2): ISO from ClinVar PMID:25473036
- Zswim6 (zinc finger, SWIM-type containing 6): ISO from ClinVar PMID:25741868
- Smarca4 (SWI/SNF related BAF chromatin remodeling complex subunit ATPase 4): ISO from ClinVar PMID:21163964
- Loxl3 (lysyl oxidase-like 3): ISO from ClinVar PMID:25741868
- Cul4b (cullin 4B): ISO from ClinVar PMID:17236139
- Pigo (phosphatidylinositol glycan anchor biosynthesis, class O): ISO from ClinVar PMID:25741868
- Ocrl (OCRL, inositol polyphosphate-5-phosphatase): ISO from ClinVar PMID:19390221
- Kmt2a (lysine methyltransferase 2A): ISO from ClinVar PMID:25741868
- Steep1 (STING1 ER exit protein 1): ISO from ClinVar PMID:25741868
- Eef1a2 (eukaryotic translation elongation factor 1 alpha 2): ISO from ClinVar PMID:25741868
- Nfix (nuclear factor I X): ISO from ClinVar PMID:25741868
- Otoa (otoancorin): ISO from ClinVar PMID:28492532
- Camk2a (calcium/calmodulin-dependent protein kinase II alpha): ISO from ClinVar PMID:25741868
- Ube3b (ubiquitin protein ligase E3B): ISO from ClinVar PMID:23687348
- Slc2a10 (solute carrier family 2 member 10): ISO from ClinVar PMID:17935213
- Pgap3 (post-GPI attachment to proteins phospholipase 3): ISO from ClinVar PMID:25741868
- Col1a2 (collagen type I alpha 2 chain): ISO from ClinVar PMID:16705691
- Megf10 (multiple EGF-like domains 10): ISO from ClinVar PMID:25741868
- Epg5 (ectopic P-granules 5 autophagy tethering factor): ISO from ClinVar PMID:25741868
- Gnas (GNAS complex locus): ISO from ClinVar PMID:11784876
- Cntnap1 (contactin associated protein 1): ISO from ClinVar PMID:25741868
- Cplane1 (ciliogenesis and planar polarity effector complex subunit 1): ISO from ClinVar PMID:25741868
- Ddx3x (DEAD-box helicase 3, X-linked): ISO from ClinVar PMID:25741868
- Chd7 (chromodomain helicase DNA binding protein 7): ISO from ClinVar PMID:16400610
- Camk2d (calcium/calmodulin-dependent protein kinase II delta): ISO from ClinVar PMID:25741868
- Champ1 (chromosome alignment maintaining phosphoprotein 1): ISO from ClinVar PMID:23020937
- Tbck (TBC1 domain containing kinase): ISO from ClinVar PMID:16199547
- Ptpn11 (protein tyrosine phosphatase, non-receptor type 11): ISO from ClinVar PMID:11704759
- Pik3ca (phosphatidylinositol-4,5-bisphosphate 3-kinase, catalytic subunit alpha): ISO from ClinVar PMID:25741868
- Smarcb1 (SWI/SNF related BAF chromatin remodeling complex subunit B1): ISO from ClinVar PMID:23906836
- Arid1b (AT-rich interaction domain 1B): ISO from ClinVar PMID:22426309
- Mecp2 (methyl CpG binding protein 2): ISO from ClinVar PMID:10508514
- Pdcd10 (programmed cell death 10): ISO from ClinVar PMID:15543491
- Pura (purine rich element binding protein A): ISO from ClinVar PMID:25741868
- Stag2 (STAG2 cohesin complex component): ISO from ClinVar PMID:28492532
- Amer1 (APC membrane recruitment protein 1): ISO from ClinVar PMID:19079258
- Cc2d1a (coiled-coil and C2 domain containing 1A): ISO from ClinVar PMID:25741868

Genes annotated directly: ISO from ClinVar (10):
Brpf1, Dhx9, Eif2s3, Eif5a, Kansl1, Kdm5b, Kmt2b, Kmt2c, Kmt5b, Unc80

Disease: laryngomalacia
A laryngeal disease that is characterized by inward collapse of flaccid supraglottic structures during inspiration. The most common symptom is noisy breathing (stridor) that is often worse when the infant is on his/her back or crying.
Identifier: DOID:0080833
Synonyms: chondromalacia of larynx; congenital laryngomalacia; laryngomalacias; larynx chondromalacia; larynx chondromalacias
Parent terms: is a physical disorder; is a cartilage disease; is a laryngeal disease; is a Musculoskeletal Abnormalities
